Organism: Rattus norvegicus
Source: Alliance of Genome Resources disease annotations
Evidence codes: IEA electronic annotation

Associated genes (1):
- Ace2 (angiotensin converting enzyme 2): implicated via orthology, IEA based on ACE2 (Hsa)

Disease: long COVID
A Coronavirus infectious disease that is characterized by long-term persistent and fluctuating symptoms, in individuals with COVID-19, persisting beyond three to four weeks, including the loss of the ability to smell and taste, breathlessness, fatigue, difficulty in breathing, difficulty concentrating, memory loss, confusion, headache, heart palpitations, chest pain, pain with deep breaths, dizziness, and tachycardia.
Identifier: DOID:0080848
Synonyms: chronic COVID-19; LONG COVID-19; PASC; post-acute sequelae of SARS-CoV-2 infection; POST-COVID-19 DISORDER; post-COVID syndrome
Parent terms: is a Coronavirus infectious disease
